class I DNA-(apurinic or apyrimidinic site) endonuclease activity
Gallus gallus, Gene Ontology annotations

Catalysis of the cleavage of an AP site 3' of the baseless site by a beta-lyase mechanism, leaving an unsaturated aldehyde, termed a 3'-(4-hydroxy-5-phospho-2-pentenal) residue, and a 5'-phosphate.

Identifier: GO:0140078
Synonyms: AP site-DNA 5'-phosphomonoester-lyase activity; class I DNA-(apurinic or apyrimidinic site) lyase activity; DNA-(apurinic or apyrimidinic site) 5'-phosphomonoester-lyase activity; DNA-(apurinic or apyrimidinic site) lyase activity
Parent terms: is a DNA-(apurinic or apyrimidinic site) endonuclease activity; is a carbon-oxygen lyase activity
Aspect: molecular function
Evidence codes: IEA electronic annotation; ISS sequence or structural similarity

Genes annotated directly (1):
- XRCC6 (X-ray repair cross complementing 6): enables, IEA; ISS

Genes annotated directly: enables, IEA (9):
OGG1 NTHL1 NEIL2 NEIL3 NEIL1 XRCC5 RPS3 ALKBH1 POLB
